GO term: positive regulation of interleukin-4 production
Species: Gallus gallus
Database: Gene Ontology annotations
Description: Any process that activates or increases the frequency, rate, or extent of interleukin-4 production.
Identifier: GO:0032753
Synonyms: positive regulation of IL-4 production; up regulation of interleukin-4 production; up-regulation of interleukin-4 production; upregulation of interleukin-4 production
Parent terms: is a positive regulation of cytokine production; is a regulation of interleukin-4 production
Regulates: positively regulates interleukin-4 production
Aspect: biological process
Evidence codes: IEA electronic annotation; ISS sequence or structural similarity

Genes annotated directly (1):
- GATA3 (GATA binding protein 3): involved in, ISS

Genes annotated directly: involved in, IEA (7):
- CD28 (CD28 molecule)
- CEBPB (CCAAT/enhancer binding protein beta)
- IL1RAP (interleukin 1 receptor accessory protein)
- IRF4 (interferon regulatory factor 4)
- PRKCQ (protein kinase C theta)
- PRKCZ (protein kinase C zeta)
- RARA (retinoic acid receptor alpha)
